Organism: Homo sapiens
Source: DIANA-TarBase v9

Genes raised by the microRNA, by Microarrays (3):
- MMP3 (matrix metallopeptidase 3)
- CCL2 (C-C motif chemokine ligand 2)
- TGFBR1 (transforming growth factor beta receptor 1)

Genes raised by the microRNA, by Microarrays, Western Blot (1):
ACTA2

Genes raised by the microRNA, by qPCR (2):
TGFB1 COL1A1

Targets supported by HITS-CLIP (411):
ABCC9, ABHD10, ABL2, ACTN1, ADGRB2, ADGRF5, ADSL, AFDN, AFF2, ALDH1L1, AMIGO1, ANK3, ANKMY2, ANKRD42, AP3S2, APH1A, APLP2, APMAP, APOOL, APPL1, ARGLU1, ARPIN-AP3S2, ARPP19, ARRB2, ASAP2,
ASH2L, ATG2B, ATP1A1, ATP1B2, ATP2C2, ATP8A1, ATR, ATRAID, ATRX, B3GALT2, BAZ2B, BCL6, BICRAL, BLOC1S6, BLTP3B, BMI1, BMPR1A, BNIP2, BTAF1, BTBD8, CAMTA1, CANX, CAPN2, CARNMT1, CDC42BPA,
CDC73, CDCA4, CDKN1C, CELSR1, CEMIP, CERCAM, CHCHD7, CHD6, CHD7, CHGA, CHST15, CIPC, CLIC4, CLSTN1, CNOT9, CNTN1, COL12A1, COLGALT1, COPS3, CPEB4, CPNE2, CSE1L, CSTF1, CTNND1, CTPS1,
CUL4B, CWC27, CYFIP1, DBNDD2, DCTN2, DCUN1D4, DDI2, DDX51, DENND6A, DHX15, DHX57, DHX9, DISP2, DMXL2, DNAAF9, DNAJC6, DNM1, DNMT1, DSCAM, DYNC2H1, EEA1, EEF1G, EIF2B3, EIF5B, ENOPH1,
ENSG00000196826, ENSG00000255330, ENSG00000255508, ENSG00000264058, ENSG00000269179, ENSG00000273217, ENSG00000283321, ENSG00000284431, ENSG00000285943, ENSG00000286001, ENSG00000291314, EPB41L1, EPHA3, EPHA7, ERBB4, ERF, EXOSC9, FAM168A, FAM220A, FAM222B, FAT1, FAT3, FBXO32, FGFR2, FKBP15,
FN1, FRAS1, FRYL, GAB2, GAPDH, GARRE1, GBE1, GFM1, GLI3, GLUL, GMCL1, GNL2, GPATCH11, GRIA2, GRIA4, GRM5, GSPT2, H2BC4, HEATR1, HEATR5B, HECTD4, HES1, HIVEP2, HM13, HS3ST5,
HUWE1, HYCC2, IL6ST, INVS, IPO5, ITGA2, ITGAV, ITGB8, KCTD16, KDM6A, KIAA0408, KIAA1217, KLF11, KLHL3, KMT2C, KMT2D, LARP4, LARP4B, LGMN, LIN54, LMLN, LMO4, LNPK, LRCH2, LRP4,
LRP6, LRRC7, LSM11, LTBP1, LYN, MACF1, MACO1, MAFG, MAP1B, MAP2, MAP2K4, MARCHF7, MARCKS, MARK1, MATR3, MBLAC2, MBNL1, MBTPS1, MCHR2, MED30, MEGF10, METAP1, MIA2, MID1, MIGA1,
MINDY3, MITF, MN1, MOB4, MRI1, MSL2, MTA3, MTDH, MYCBP2, MYO1C, MYO5A, MYOF, NAXD, NBAS, NBEA, NBR1, NCKAP1, NDUFS1, NECAP1, NHS, NISCH, NKRF, NOTCH2, NOTCH3, NR1D2,
NRDC, NRP2, NRXN3, NXPE3, OPCML, OXR1, PAK2, PAM, PAPOLA, PAQR3, PCDH7, PDCD11, PDE3B, PDLIM5, PDS5B, PHF12, PHF20L1, PHTF2, PIK3C2B, PIKFYVE, PKN2, PLAAT3, PLEC, POC1B, PODXL,
POLR2J2, POLR2J2-UPK3BL1, POMGNT1, PON2, PPM1L, PPP2R1A, PREX2, PRKDC, PRNP, PRP4K, PRPF40A, PSENEN, PSMB1, PSMB7, PSMC6, PSMD4, PTPRD, PTPRG, PTPRZ1, RAB12, RAB21, RAB6B, RALGAPA2, RAPGEF2, RAPGEF6,
RASA1, RASGRP3, RB1CC1, RBBP4, RBBP6, RELN, RHEB, RIC8A, RNASEL, RND2, RNPS1, ROCK2, RPGRIP1L, RPH3A, RPL11, RSC1A1, RSPRY1, RUNX1T1, SALL1, SARAF, SCCPDH, SCRN3, SDCBP, SDHA, SEC61A1,
SEL1L, SFMBT1, SGK1, SHOC2, SIRT1, SLC17A5, SLC25A36, SLC25A37, SLC27A2, SLC2A1, SLC38A2, SLC4A7, SLC5A3, SLC6A13, SLK, SMAD1, SMARCC1, SMARCE1, SMIM10L3, SMPD1, SNCG, SNRNP200, SORCS3, SOS2, SOX11,
SOX9, SPHKAP, SPICE1, SPOCK1, SPOCK2, SPTBN1, SREK1, SRRM1, SSRP1, STAMBP, STEEP1, STOX2, STT3B, SULF1, SYN1, SYN2, SYS1-DBNDD2, SYT4, TAF1B, TAFA2, TBK1, TENM1, TENM2, TEP1, TEX2,
TGS1, THSD4, TLN2, TM9SF2, TMOD1, TMX2-CTNND1, TNPO1, TNPO2, TNRC6C, TRAF3, TRIO, TRIP12, TRPC4, TTC13, TTN, TUT4, TXNRD1, TYRO3, UBA1, UBR4, UGGT2, UHRF2, UNC13C, USP24, USP31,
USP34, USP42, USP46, USP48, VDAC2, VIRMA, VPS13B, VPS29, WASHC4, WDR7, WSCD2, XRCC6, YTHDC1, YTHDF3, YWHAG, ZC3H14, ZFHX4, ZFR, ZMIZ1, ZMYM2, ZMYM4, ZMYND11, ZNF12, ZNF133, ZNF180,
ZNF214, ZNF234, ZNF35, ZNF41, ZNF441, ZNF462, ZNF605, ZNF606, ZNF618, ZNF778, ZPR1

Targets supported by HITS-CLIP, Luciferase Reporter Assay (2):
- JAG1 (jagged canonical Notch ligand 1)
- NFKB1 (nuclear factor kappa B subunit 1)

Targets supported by HITS-CLIP, Luciferase Reporter Assay, PAR-CLIP (1):
PALS1

Targets supported by HITS-CLIP, PAR-CLIP (38):
ADAM10, ASB3, BROX, BTBD3, CAPRIN1, CCT2, CELF1, CLUH, CPLANE1, CPS1, CTSL, EEF2, ERP29, FAR1, HIF1A, HNRNPAB, HNRNPF, HOXA7, HSP90B1, ILK, NRAS, NUP62, PKP4, PPP2CB, PPP6C,
RAB10, RANBP2, RLIM, RPN2, SON, TXNDC15, UBAP1, USPL1, YTHDF1, ZBTB44, ZC3H12C, ZRANB1, ZZZ3

Targets supported by Luciferase Reporter Assay (14):
- APOE (apolipoprotein E)
- ARHGAP12 (Rho GTPase activating protein 12)
- DNAJA4 (DnaJ heat shock protein family (Hsp40) member A4)
- ERBB2 (erb-b2 receptor tyrosine kinase 2)
- ERBB3 (erb-b2 receptor tyrosine kinase 3)
- ERN1 (endoplasmic reticulum to nucleus signaling 1)
- FZD4 (frizzled class receptor 4)
- GSK3B (glycogen synthase kinase 3 beta)
- HSPA5 (heat shock protein family A (Hsp70) member 5)
- NECTIN1 (nectin cell adhesion molecule 1)
- RELA (RELA proto-oncogene, NF-kB subunit)
- RND1 (Rho family GTPase 1)
- SMAD4 (SMAD family member 4)
- WNT2 (Wnt family member 2)

Targets supported by Luciferase Reporter Assay, Microarrays, PAR-CLIP, Western Blot, qPCR (1):
- CAV1 (caveolin 1)

Targets supported by Luciferase Reporter Assay, PAR-CLIP (2):
ATF6 LIN7C

Targets supported by Luciferase Reporter Assay, Western Blot, qPCR (1):
- UNG (uracil DNA glycosylase)

Targets supported by Microarrays (3):
PLAU PPARG CAV2

Targets supported by PAR-CLIP (325):
HDLBP SMAD5 LRIG3 HNRNPU PIGS STX1B AKAP1 ATP2A2 TP53RK NSMF DTL RNF138 TMEM192 ARHGAP5 SEC16A MAPK7 ELOVL6 PCSK6 FHDC1 HMGCS1 CNOT1 PYGL SLC7A6 XPO4 YWHAB
PAICS FGF2 ZNF502 MEF2A SATB1 GDA ATN1 DHCR7 SOD1 ZBTB4 ZNF292 PKM JADE1 RANBP10 SC5D TNRC6A ZNF92 KLF9 DIP2B MON1B CBX3 HMMR RSBN1L SETD5 MPV17
DICER1 ZNF426 ZBTB39 ZNF138 UBL5 CYB5R3 SGO2 FNDC3B HMGXB4 LTBR ZNF780A SPIDR TNRC6B PLEKHA1 MIER2 YY1 ELOVL5 LATS1 UBN2 TRIM13 UTP15 RBBP9 MFAP1 MAB21L1 PITPNB
COG8 CERS2 OTX1 LCOR SF1 BRK1 TUBB6 RPRD1B CHD1 CREBBP LPIN1 UTP25 SH3PXD2A ZNF551 TMEM123 ZNF460 RASSF3 XPO1 H2BC5 CSDE1 CYB561D1 KDM3B IFI35 ZNF543 JADE2
ZNF682 SH3BP4 ZNF677 DCBLD2 SIK1 ZNF189 DHDDS WDR33 SPRY4 ZNF763 PPP2CA BCAM SETD1B TASOR2 SF3B3 LMNB1 COL3A1 DOT1L LARS2 CSTF2T AP1G1 NUFIP2 YOD1 CLN3 DYNC1H1
TMEM185B CEP192 BCS1L G3BP1 SLC38A7 NFIL3 SLC31A1 PANK3 ZBED6 ZNF195 POMP HNRNPC ACLY DENND4A SMC2 PPM1A PRKCSH APPBP2 NFYC ZZEF1 FBXO45 ANGEL2 AP1S2 IGF2BP3 GPATCH8
HROB SSH2 DCK OAT NOP14 HNRNPA2B1 UBE2Q2 NPPC PANX1 RNF139 SUCO RRM2 GRAMD1A EXOSC3 ZC3H7B HNRNPUL1 KIF3B ZNF114 TRIM25 DRG1 VARS1 KMT2E PDZD8 CCNT2 RAB11FIP2
SACK1D CDKN1B SAV1 MCM2 RNF111 KNSTRN ZNF302 GGA3 DLG5 PLEKHM2 NCR3LG1 ZFP30 NUP42 PDCD4 LATS2 TBL3 ZNF740 FUBP3 TMEM138 E2F3 WAPL RNF123 MRPL44 SPART OGG1
USP8 AMBRA1 MROH2A URB2 ARID5B E2F2 LZTFL1 DLX2 ZNF559 NONO VDAC1 PHAF1 ADAMTS5 SORBS3 ATG9A STXBP1 VPS4A TMEM69 ESD ATG13 KDM2A TEF EEFSEC PPP2R5B NCOR1
SETD3 UHMK1 DEF8 NUDCD2 FAABTP FLOT1 PUM1 CCNL1 NR4A2 ABITRAM DHX33 FBXO48 DDIT4 APOL6 EMP1 SLC7A5 CHML SLC16A6 AGO1 DCAF11 FBXL5 POGZ POLR2B DDX3X SLC38A1
SOX4 MPV17L2 SLC16A1 POSTN EXOC7 MTF2 TRIB1 ATP5F1B XRCC5 IRS4 HSPB1 ATP1B1 THBS1 TGFBR3 ZNF521 MAP3K9 GOLGB1 ZBTB43 MDM4 MGA RPP40 CNOT3 NUP188 RALBP1 TIPIN
SIX4 TRAM1 TP53 SLC3A1 CCT3 PRPF8 STARD7 STRN3 CD4 PSMA4 RLF IPO7 NPLOC4 STAT3 CNBP RNF11 RASIP1 ZSCAN30 ATP6V1D CAMSAP2 HIRA RAB5B NRBF2 RTN4 SYNCRIP
FAM167A HSPA4 ACTR8 TMEM184C PPP2R5D SPRY1 SREK1IP1 EMG1 RPS6KA5 CTBP1 ZDHHC18 MRPS23 STON2 CRKL INO80D ZNF410 UBE2W MECP2 LOC112694756 EPHA2 NRBP1 ANP32A MXI1 IFRD2 TM9SF3

Targets supported by Western Blot, qPCR (1):
- GPR78 (G protein-coupled receptor 78)

microRNA: hsa-miR-199a-5p
